# ABalpppappa

Organism: Caenorhabditis elegans
Source: Alliance of Genome Resources curated wild-type expression

embryonic cell

Genes expressed here (2):
- egl-18 (Putative transcription factor egl-18): (Nematoda Life Stage, in situ reporter) PMID:11532911
- elt-6 (Transcription factor elt-6): (Nematoda Life Stage, in situ reporter) PMID:11532911

Identifier: WBbt:0006384
Parent terms: is a apoptotic cell; is a embryonic cell
